# endopeptidase inhibitor activity

Organism: Sus scrofa
Source: Gene Ontology annotations
Aspect: molecular function
Evidence codes: IBA biological aspect of ancestor; IEA electronic annotation; ISS sequence or structural similarity

Binds to and stops, prevents or reduces the activity of an endopeptidase.

Genes annotated directly (5):
- A2M (alpha-2-macroglobulin): enables, IEA; IBA
- AHSG (alpha 2-HS glycoprotein): enables, IBA
- PZP: enables, IEA; IBA
- RECK (reversion inducing cysteine rich protein with kazal motifs): enables, IBA; IEA
- SLPI (secretory leukocyte peptidase inhibitor): enables, IEA; ISS

Genes annotated directly: enables, IEA (47):
- PCSK1N (proprotein convertase subtilisin/kexin type 1 inhibitor)
- C5 (complement C5)
- SPINT3 (serine peptidase inhibitor, Kunitz type 3)
- LOC396867 (stefin A8)
- TFPI2 (tissue factor pathway inhibitor 2)
- PTI (pancreatic trypsin inhibitor)
- APP (amyloid beta precursor protein)
- LOC110261636
- WFDC8 (WAP four-disulfide core domain 8)
- WFIKKN1 (WAP, follistatin/kazal, immunoglobulin, kunitz and netrin domain containing 1)
- COL6A3 (collagen type VI alpha 3 chain)
- WFIKKN2 (WAP, follistatin/kazal, immunoglobulin, kunitz and netrin domain containing 2)
- LOC110261637 (serpin B3-like)
- AMBP (alpha-1-microglobulin/bikunin precursor)
- LOC100517145 (complement C3)
- CSTA (cystatin A)
- SERPINE1 (serpin family E member 1)
- UCHL5 (ubiquitin C-terminal hydrolase L5)
- A0A8W4FJW5
- COL7A1 (collagen type VII alpha 1 chain)
- THBS1 (thrombospondin 1)
- P80736
- TFPI (tissue factor pathway inhibitor)
- LOC100524679
- PSMF1 (proteasome inhibitor subunit 1)
- PAPLN (papilin, proteoglycan like sulfated glycoprotein)
- EPPIN
- C3 (complement C3)
- APLP2 (amyloid beta precursor like protein 2)
- A0A5G2R112
- A2ML1 (alpha-2-macroglobulin like 1)
- A0A287AZ32
- CPAMD8 (C3 and PZP like alpha-2-macroglobulin domain containing 8)
- C4A (complement C4A (Rodgers blood group))
- LOC396866
- FURIN (furin, paired basic amino acid cleaving enzyme)
- CSTB (cystatin B)
- COL28A1 (collagen type XXVIII alpha 1 chain)
- CD109 (CD109 molecule)
- UPTI (plasmin trypsin inhibitor)
- A0A8W4FFV3
- LOC100158011 (pancreatic trypsin inhibitor-like)
- SPINT2 (serine peptidase inhibitor, Kunitz type 2)
- LOC110261633 (serpin B3-like)
- SPINT1 (serine peptidase inhibitor, Kunitz type 1)
- P35479
- Q28986

Further genes annotated to more specific terms (137):
A0A286ZXF4, A0A286ZYZ5, A0A287AKL9, A0A287AT48, A0A287B396, A0A287B8V2, A0A5G2RMR0, A0A8W4FGP6, AGRN, AGT, ARRB1, BIN1, BIRC6, BST2, C6, CAST, CFI, CRB2, CRIM1, CSN2, CST11, CST3, CST6, CST7, CST8,
CSTL1, F1SCC7, F1SCC9, FETUB, FST, FSTL1, FSTL3, FSTL4, FSTL5, GAPDH, HRG, HTRA1, HTRA3, IGFBP7, IGFBPL1, ITIH1, ITIH2, ITIH3, ITIH4, ITIH5, KAZALD1, KNG1, LOC100153783, LOC100156325, LOC100512873,
LOC100515765, LOC100516119, LOC100516302, LOC100736951, LOC100739218, LOC106504546, LOC110261265, LOC146405819, LOC396685, LXN, MANSC4, MIMS1, NGF, P16708, PI3, PTTG1, RARRES1, SERPINA1, SERPINA11, SERPINA3-2, SERPINA4, SERPINA5, SERPINA6, SERPINA7, SERPINB1,
SERPINB10, SERPINB11, SERPINB12, SERPINB13, SERPINB2, SERPINB5, SERPINB6, SERPINB7, SERPINB8, SERPINB9, SERPINC1, SERPIND1, SERPINE2, SERPINE3, SERPINF1, SERPINF2, SERPING1, SERPINH1, SERPINI1, SERPINI2, SLCO1A2, SLCO1B2, SLCO1C1, SLCO2A1, SLCO2B1,
SLCO3A1, SLCO4A1, SLCO4C1, SLCO5A1, SLCO6A1, SMOC1, SMOC2, SNCA, SPAI-2, SPARC, SPARCL1, SPINK1, SPINK13, SPINK14, SPINK2, SPINK4, SPINK5, SPINK7, SPINK8, SPINK9, SPOCK1, SPOCK2, SPOCK3, TIMP1, TIMP2,
TIMP3, TIMP4, TMEFF1, TMEFF2, UABP-2, WAP, WAP-3, WFDC10AL, WFDC10B, WFDC2, WFDC5, XIAP

Identifier: GO:0004866
Parent terms: is a peptidase inhibitor activity; is a endopeptidase regulator activity
Child terms with annotated genes: serine-type endopeptidase inhibitor activity (138); cysteine-type endopeptidase inhibitor activity (30); metalloendopeptidase inhibitor activity (13); aspartic-type endopeptidase inhibitor activity (4)
